serine palmitoyltransferase complex
Xenopus laevis, Gene Ontology annotations

A protein complex that catalyses the condensation of L-serine with palmitoyl-CoA to form 3-ketosphinganine, the sphingoid base which is the starting point for all sphingolipids. In bacteria the enzyme is a cytoplasmic homodimer, whereas in eukaryotes the enzyme is a multiprotein complex localised to the endoplasmic reticulum. The eukaryotic complex consists of catalytic components (SPTLC1, SPTLC2 and SPTLC3 in humans; LCB1 and LCB2 in S. cerevisiae) and regulatory components, which include activators (SPTSSA/SPTSSB in humans, TSC3 in S. cerevisiae) and negative regulators (ORMDL1/ORMDL2/ORMDL3 in humans, ORM1/2 in S. cerevisiae ).

Identifier: GO:0017059
Parent terms: is a palmitoyltransferase complex
Aspect: cellular component
Evidence codes: ISS sequence or structural similarity

Genes annotated directly (3):
- sptssa.L (serine palmitoyltransferase small subunit A L homeolog): part of, ISS
- sptssa.S (serine palmitoyltransferase small subunit A S homeolog): part of, ISS
- sptssb.L (serine palmitoyltransferase small subunit B L homeolog): part of, ISS
